# PD178102

Organism: Homo sapiens
Source: Probes & Drugs

Targets (6):
- PSEN1 (presenilin 1): biochemical pActivity 5.08
- APH1B (aph-1B gamma-secretase subunit): biochemical pActivity 5.08
- APH1A (aph-1A gamma-secretase subunit): biochemical pActivity 5.08
- NCSTN (nicastrin): biochemical pActivity 5.08
- PSEN2 (presenilin 2): biochemical pActivity 5.08
- PSENEN (presenilin enhancer, gamma-secretase subunit): biochemical pActivity 5.08
